Organism: Mus musculus (genes given as human orthologs)
Source: Harmonizome dataset MPO Gene-Phenotype Associations
Set type: phenotype
Association: gene-phenotype associations from phenotyping studies of knockout mice
Measurement: association by various assays depending on phenotype

Genes (22):
- ACE (angiotensin I converting enzyme)
- AGA (aspartylglucosaminidase)
- AGT (angiotensinogen)
- APRT (adenine phosphoribosyltransferase)
- CD1D (CD1d molecule)
- COL4A3 (collagen type IV alpha 3 chain)
- COL4A4 (collagen type IV alpha 4 chain)
- COL4A5 (collagen type IV alpha 5 chain)
- DCN (decorin)
- DKC1 (dyskerin pseudouridine synthase 1)
- G6PC1 (glucose-6-phosphatase catalytic subunit 1)
- GLIS2 (GLIS family zinc finger 2)
- GRHPR (glyoxylate and hydroxypyruvate reductase)
- HSPA5 (heat shock protein family A (Hsp70) member 5)
- LGMN (legumain)
- PDSS2 (decaprenyl diphosphate synthase subunit 2)
- PTGS2 (prostaglandin-endoperoxide synthase 2)
- REN (renin)
- RRM2B (ribonucleotide reductase regulatory TP53 inducible subunit M2B)
- SLC2A9 (solute carrier family 2 member 9)
- SLC4A4 (solute carrier family 4 member 4)
- UOX (urate oxidase (pseudogene))

Gene list: renal tubule atrophy
acquired diminution of the size of the loops of Henle, the proximal convoluted tubule or the distal convoluted tubule associated with wasting as from death and reabsorbtion of cells, diminished cellular proliferation, decreased cellular volume, pressure, ischemia, malnutrition, reduced function or malfunction, or hormonal changes (Mammalian Phenotype Ontology, MP_0011346)
Link: http://www.informatics.jax.org/searches/Phat.cgi?id=MP:0011346
